# negative regulation of response to cytokine stimulus

Organism: Sus scrofa
Source: Gene Ontology annotations
Aspect: biological process
Evidence codes: IBA biological aspect of ancestor; IEA electronic annotation

Any process that decreases the rate, frequency, or extent of a response to cytokine stimulus.

Genes annotated directly (2):
- SH2B3 (SH2B adaptor protein 3): involved in, IBA; IEA
- TLE5 (TLE family member 5, transcriptional modulator): involved in, IEA

Further genes annotated to more specific terms (42):
ANXA4 SIGIRR STAP1 OAS1 OTOP1 PADI2 XIAP GPS2 TRAIP ISG15 METTL3 TAX1BP1 NLRP2B NR1H4 YTHDF2 NLRC5 MMP12 SLIT2 ROBO1 GIGYF2 USP18 DCST1 LOC100519283 H2BC11 F2RL1
SLIT3 OTUD4 CACTIN ACKR5 TTLL12 PARP14 PTPRC STAT2 ADIPOQ USP25 IL1RN MUL1 SAMHD1 PALM3 GAS6 TREM2 LOC100510975

Identifier: GO:0060761
Parent terms: is a negative regulation of response to stimulus; is a regulation of response to cytokine stimulus
Regulates: negatively regulates response to cytokine
Child terms with annotated genes: negative regulation of cytokine-mediated signaling pathway (43); negative regulation of response to type II interferon (2)
